Disease: Fanconi anemia complementation group Q
Species: Xenopus tropicalis
Database: Alliance of Genome Resources disease annotations
Description: A Fanconi anemia that has material basis in compound heterozygous mutation in the ERCC4 gene on chromosome 16p13.
Identifier: DOID:0111093
Synonyms: FANCQ
Parent terms: is a autosomal recessive disease; is a Fanconi anemia
Evidence codes: IEA electronic annotation

Associated genes (1):
- ercc4 (excision repair cross-complementation group 4): implicated via orthology, IEA based on ERCC4 (Hsa)
